Organism: Mus musculus
Source: TFLink, small-scale evidence

Targets (6):
- Cav1 (caveolin 1, caveolae protein): chromatin immunoprecipitation assay, inferred by curator [GTRD, TRRUST]; PMID 17390339, 29087512, 27924024
- Elmo1 (engulfment and cell motility 1): inferred by curator [TRRUST]; PMID 29087512, 16377631
- Il17a (interleukin 17A): inferred by curator [TRRUST]; PMID 24486067, 29087512
- Il17f (interleukin 17F): inferred by curator [TRRUST]; PMID 24486067, 29087512
- Parg (poly (ADP-ribose) glycohydrolase): chromatin immunoprecipitation assay, inferred by curator [GTRD, TRRUST]; PMID 29087512, 22915039, 27924024
- Ptgs2 (prostaglandin-endoperoxide synthase 2): chromatin immunoprecipitation assay, inferred by curator [GTRD, TRRUST]; PMID 29087512, 18492810, 27924024

Transcription factor: Etv5 (ets variant 5)
